Organism: Homo sapiens
Source: Human Phenotype Ontology gene annotations

Genes with this phenotype in their diseases (21):
- CCN2 (cellular communication network factor 2): kyphomelic dysplasia (OMIM:211350)
- CHST3 (carbohydrate sulfotransferase 3): spondyloepiphyseal dysplasia with congenital joint dislocations (OMIM:143095)
- COL11A1 (collagen type XI alpha 1 chain): Marshall syndrome (OMIM:154780)
- FGFR2 (fibroblast growth factor receptor 2): Antley-Bixler syndrome without genital anomalies or disordered steroidogenesis (OMIM:207410)
- FGFR3 (fibroblast growth factor receptor 3): achondroplasia (OMIM:100800, 1/1)
- FLNA (filamin A): otopalatodigital syndrome type 2 (OMIM:304120, 1/1)
- HOXA11 (homeobox A11): radioulnar synostosis with amegakaryocytic thrombocytopenia 1 (OMIM:605432)
- IFT43 (intraflagellar transport 43): short-rib thoracic dysplasia 18 with polydactyly (OMIM:617866, 2/2)
- LAMA5 (laminin subunit alpha 5): bent bone dysplasia syndrome 2 (OMIM:620076, 3/3)
- MMP13 (matrix metallopeptidase 13): spondyloepimetaphyseal dysplasia, Missouri type (OMIM:602111)
- PCNT (pericentrin): microcephalic osteodysplastic primordial dwarfism type II (OMIM:210720)
- POR (cytochrome p450 oxidoreductase): Antley-Bixler syndrome with genital anomalies and disordered steroidogenesis (OMIM:201750); Antley-Bixler syndrome without genital anomalies or disordered steroidogenesis (OMIM:207410)
- PRKG2 (protein kinase cGMP-dependent 2): acromesomelic dysplasia 4 (OMIM:619636, 1/2)
- RBM8A (RNA binding motif protein 8A): thrombocytopenia-absent radius syndrome (OMIM:274000, 1/1)
- RECQL4 (RecQ like helicase 4): Baller-Gerold syndrome (OMIM:218600)
- RIPK4 (receptor interacting serine/threonine kinase 4): Bartsocas-Papas syndrome 1 (OMIM:263650, 1/2)
- SCARF2 (scavenger receptor class F member 2): van den Ende-Gupta syndrome (OMIM:600920)
- SHOX (SHOX homeobox): Léri-Weill dyschondrosteosis (ORPHA:240, very frequent)
- SLC26A2 (solute carrier family 26 member 2): Multiple epiphyseal dysplasia type 4 (ORPHA:93307, occasional)
- TBX5 (T-box transcription factor 5): Holt-Oram syndrome (OMIM:142900, 1/1)
- VPS35L (VPS35 endosomal protein sorting factor like): Ritscher-Schinzel syndrome 3 (OMIM:619135, 1/1)

Phenotype: Ulnar bowing
Bending of the diaphysis (shaft) of the ulna.
Identifier: HP:0003031
Synonyms: Bowed ulna; Curved ulna; Curving of inner forearm bone
Parent terms: is a Bowed forearm bones; is a Abnormal morphology of ulna
